Organism: Homo sapiens
Source: Enrichr library DisGeNET
Set type: genes associated with a disease
Resource: https://www.disgenet.org

Genes (31):
- ADA (adenosine deaminase)
- CD34 (CD34 molecule)
- CDK4 (cyclin dependent kinase 4)
- CDKN2A (cyclin dependent kinase inhibitor 2A)
- COL1A1 (collagen type I alpha 1 chain)
- CTAG1A (cancer/testis antigen 1A)
- CTAG1B (cancer/testis antigen 1B)
- DES (desmin)
- EGFR (epidermal growth factor receptor)
- HTC2 (hypertrichosis 2 (generalized, congenital))
- INSR (insulin receptor)
- MDM2 (MDM2 proto-oncogene)
- MIB1 (MIB E3 ubiquitin protein ligase 1)
- MKI67 (marker of proliferation Ki-67)
- OMD (osteomodulin)
- PDGFB (platelet derived growth factor subunit B)
- PDGFRA (platelet derived growth factor receptor alpha)
- PDGFRB (platelet derived growth factor receptor beta)
- PRKCA (protein kinase C alpha)
- PTK2B (protein tyrosine kinase 2 beta)
- S100A1 (S100 calcium binding protein A1)
- S100B (S100 calcium binding protein B)
- SLC45A2 (solute carrier family 45 member 2)
- TGFB1 (transforming growth factor beta 1)
- TGFBR2 (transforming growth factor beta receptor 2)
- TNF (tumor necrosis factor)
- TP53 (tumor protein p53)
- TP73 (tumor protein p73)
- USP6 (ubiquitin specific peptidase 6)
- VCAN (versican)
- VIM (vimentin)

Gene list: Giant Cell Fibroblastoma
